Organism: Homo sapiens
Source: Alliance of Genome Resources disease annotations
Evidence codes: IAGP association of genotype and phenotype

Associated genes (1):
- RPS27 (ribosomal protein S27): implicated, IAGP

Disease: Diamond-Blackfan anemia 17
A Diamond-Blackfan anemia that has material basis in heterozygous mutation in the RPS27 gene on chromosome 1q21.3.
Identifier: DOID:0111880
Synonyms: DBA17; RPS27-RELATED CONDITION; RPS27-related Diamond-Blackfan anemia
Parent terms: is a autosomal dominant disease; is a Diamond-Blackfan anemia
